Organism: Danio rerio
Source: FishEnrichr library GO Biological Process GeneRIF Predicted zscore
Set type: genes predicted for the term from their co-expression with genes already linked to it

Genes (128):
- her5 (hairy-related 5)
- gar1 (GAR1 ribonucleoprotein)
- tbxta (T-box transcription factor Ta)
- sox32 (SRY-box transcription factor 32)
- dhx16 (DEAH-box helicase 16)
- cfdp1 (chromatin remodeling protein CFDP1)
- vrtn (vertebrae development associated)
- tbx16 (T-box transcription factor 16)
- rap1aa (RAP1A, member of RAS oncogene family a)
- alcamb (activated leukocyte cell adhesion molecule b)
- ryk (receptor like tyrosine kinase)
- prpf8 (pre-mRNA processing factor 8)
- ctcf (CCCTC-binding factor (zinc finger protein))
- rarab (retinoic acid receptor, alpha b)
- her1 (hairy-related 1)
- pou5f3 (POU domain, class 5, transcription factor 3)
- hdac1 (histone deacetylase 1)
- sox11b (SRY-box transcription factor 11b)
- tp53 (tumor protein p53)
- dkc1 (dyskerin pseudouridine synthase 1)
- ftr82 (finTRIM family, member 82)
- ttk (ttk protein kinase)
- nipblb (NIPBL cohesin loading factor b)
- wnt11 (wingless-type MMTV integration site family, member 11)
- vox (ventral homeobox)
- cenpw (centromere protein W)
- sfrp1a (secreted frizzled-related protein 1a)
- eif4ebp3l (eukaryotic translation initiation factor 4E binding protein 3, like)
- cyp26a1 (cytochrome P450 family 26 subfamily A member 1)
- snw1 (SNW domain containing 1)
- efnb2b (ephrin B2b)
- dhfr (dihydrofolate reductase)
- plrg1 (pleiotropic regulator 1)
- tnpo2a (transportin 2a)
- ddx39ab (DExD-box helicase 39Ab)
- chrd (chordin)
- vgll4l (vestigial like 4 like)
- lft2 (lefty2)
- aplnrb (apelin receptor b)
- nop10 (NOP10 ribonucleoprotein homolog (yeast))
- rad21a (RAD21 cohesin complex component a)
- wee1 (WEE1 G2 checkpoint kinase)
- irx7 (iroquois homeobox 7)
- hcfc1a (host cell factor C1a)
- asb11 (ankyrin repeat and SOCS box containing 11)
- dld (deltaD)
- foxi1 (forkhead box i1)
- ncapd2 (non-SMC condensin I complex, subunit D2)
- etv5b (ETS variant transcription factor 5b)
- foxa3 (forkhead box A3)
- elavl1a (ELAV like RNA binding protein 1a)
- dvl2 (dishevelled segment polarity protein 2)
- ccne1 (cyclin E1)
- hes6 (hes family bHLH transcription factor 6)
- sae1 (SUMO1 activating enzyme subunit 1)
- pcna (proliferating cell nuclear antigen)
- rac1a (Rac family small GTPase 1a)
- tor1 (torsin family 1)
- ruvbl2 (RuvB-like AAA ATPase 2)
- crabp2b (cellular retinoic acid binding protein 2, b)
- stm (starmaker)
- arf1 (ARF GTPase 1)
- actl6a (actin like 6A)
- cers2b (ceramide synthase 2b)
- akap12b (A-kinase anchoring protein 12b)
- ssrp1a (structure specific recognition protein 1a)
- grhl3 (grainyhead like transcription factor 3)
- tdgf1 (teratocarcinoma-derived growth factor 1)
- nog1 (noggin 1)
- ezh2 (enhancer of zeste 2 polycomb repressive complex 2 subunit)
- racgap1 (Rac GTPase activating protein 1)
- gbx1 (gastrulation brain homeobox 1)
- vangl2 (VANGL planar cell polarity protein 2)
- has2 (hyaluronan synthase 2)
- smo (smoothened, frizzled class receptor)
- cdt1 (chromatin licensing and DNA replication factor 1)
- ror2 (receptor tyrosine kinase-like orphan receptor 2)
- fgf8a (fibroblast growth factor 8a)
- fgfr1a (fibroblast growth factor receptor 1a)
- fgf3 (fibroblast growth factor 3)
- sall4 (spalt-like transcription factor 4)
- ddx27 (DEAD-box helicase 27)
- cdx4 (caudal type homeobox 4)
- esco2 (establishment of sister chromatid cohesion N-acetyltransferase 2)
- gspt1l (G1 to S phase transition 1, like)
- bmp2b (bone morphogenetic protein 2b)
- brd2a (bromodomain containing 2a)
- cdc25b (cell division cycle 25B)
- sp5l (Sp5 transcription factor-like)
- klf17 (KLF transcription factor 17)
- slc43a1a (solute carrier family 43 member 1a)
- uhrf1 (ubiquitin-like with PHD and ring finger domains 1)
- nolc1 (nucleolar and coiled-body phosphoprotein 1)
- snu13b (SNU13 homolog, small nuclear ribonucleoprotein b (U4/U6.U5))
- smarca4a (SWI/SNF related BAF chromatin remodeling complex subunit ATPase 4a)
- her7 (hairy and enhancer of split related-7)
- metap2b (methionyl aminopeptidase 2b)
- dtl (denticleless E3 ubiquitin protein ligase adapter)
- gdf3 (growth differentiation factor 3)
- fbl (fibrillarin rRNA 2'-O-methyltransferase)
- cxcr4a (C-X-C motif chemokine receptor 4a)
- foxd3 (forkhead box D3)
- arf5 (ADP-ribosylation factor 5)
- hspb1 (heat shock protein family B (small) member 1)
- slc16a1b (solute carrier family 16 member 1b)
- smad5 (SMAD family member 5)
- nucleolin (nucleolin multifunctional protein)
- cnot8 (CCR4-NOT transcription complex, subunit 8)
- etv4 (ETS variant transcription factor 4)
- gata6 (GATA binding protein 6)
- hes3 (hes family bHLH transcription factor 3)
- gsc (goosecoid)
- sox19a (SRY-box transcription factor 19a)
- ccnd1 (cyclin D1)
- utp25 (UTP25 small subunit processor component)
- apela (apelin receptor early endogenous ligand)
- lft1 (lefty1)
- id1 (inhibitor of DNA binding 1, HLH protein)
- snai1a (snail family zinc finger 1a)
- pias4a (protein inhibitor of activated STAT, 4a)
- gpc4 (glypican 4)
- foxh1 (forkhead box H1)
- pip5k1aa (phosphatidylinositol-4-phosphate 5-kinase, type I, alpha, a)
- cdk9 (cyclin dependent kinase 9)
- chd7 (chromodomain helicase DNA binding protein 7)
- aurka (aurora kinase A)
- mych (myelocytomatosis oncogene homolog)
- ncaph (non-SMC condensin I complex, subunit H)

Gene set: regulation of somitogenesis (GO:0014807)
